Thyroid Gland
Rattus norvegicus, miEAA, miRWalk Organs mature

microRNAs (2):
rno-miR-27a-3p, rno-miR-34a-5p
